Organism: Schizosaccharomyces pombe
Source: PomBase single-locus phenotype annotations

Genes whose perturbation gives this phenotype (5):
- act1 (actin): act1-REE (amino_acid_deletion_and_mutation, Not assayed or wild type, microscopy) PMID:41236477
- btn1 (battenin CLN3 family protein): btn1delta (deletion, microscopy) PMID:18346214
- fim1 (fimbrin): fim1-A2 (partial_amino_acid_deletion, Overexpression, microscopy) PMID:11694585
- gmf1 (actin regulatory protein gmf1): gmf1+ (wild_type, Overexpression, microscopy) PMID:20517925
- pps1 (CDP-diacylglycerol-serine O-phosphatidyltransferase Pps1): pps1delta (deletion, Immunolocalization experiment data) PMID:27852900

Further genes annotated to more specific terms (4):
- cdc3 (profilin)
- myo1 (myosin I myo1)
- rho1 (Rho family GTPase Rho1)
- tea4 (tip elongation aberrant protein Tea4)

Phenotype: actin cortical patches present in decreased numbers
A physical cellular phenotype observed in the vegetative growth phase of the life cycle in which cells contain fewer actin cortical patches than normal.
Identifier: FYPO:0004964
Synonyms: actin cortical patches present in decreased numbers during vegetative growth; actin cortical patches present in reduced numbers; actin patches present in decreased numbers; decreased number of actin cortical patches during vegetative growth; F-actin patches present in decreased numbers; fewer actin cortical patches present during vegetative growth
Parent terms: is a abnormal actin cortical patch
Child terms with annotated genes: actin cortical patches absent from cell (4)
